Gene-disease associations from all sources, text mining included, DisGeNET
Organism: Homo sapiens
Each line gives the genes, then the name.

COA6 -> CARDIOENCEPHALOMYOPATHY, FATAL INFANTILE, DUE TO CYTOCHROME c OXIDASE DEFICIENCY 4
KRAS -> CARDIOFACIOCUTANEOUS SYNDROME 2
MAP2K1 -> CARDIOFACIOCUTANEOUS SYNDROME 3
MAP2K2 -> CARDIOFACIOCUTANEOUS SYNDROME 4
TRNK -> CARDIOMYOPATHY AND DEAFNESS
TRNL1 -> CARDIOMYOPATHY WITH OR WITHOUT SKELETAL MYOPATHY
ATP6, ATP8 -> CARDIOMYOPATHY, APICAL HYPERTROPHIC, AND NEUROPATHY
LDB3, TSPAN14, SH2D4B -> CARDIOMYOPATHY, DILATED, 1C (disorder)
TNNT2 -> CARDIOMYOPATHY, DILATED, 1D (disorder)
SCN5A -> CARDIOMYOPATHY, DILATED, 1E
SDHA -> CARDIOMYOPATHY, DILATED, 1GG
BAG3 -> CARDIOMYOPATHY, DILATED, 1HH
DES -> CARDIOMYOPATHY, DILATED, 1I
CRYAB -> CARDIOMYOPATHY, DILATED, 1II
LAMA4 -> CARDIOMYOPATHY, DILATED, 1JJ
MYPN -> CARDIOMYOPATHY, DILATED, 1KK
SGCD -> CARDIOMYOPATHY, DILATED, 1L
PRDM16 -> CARDIOMYOPATHY, DILATED, 1LL
CSRP3 -> CARDIOMYOPATHY, DILATED, 1M
MYBPC3 -> CARDIOMYOPATHY, DILATED, 1MM
TCAP -> CARDIOMYOPATHY, DILATED, 1N
RAF1 -> CARDIOMYOPATHY, DILATED, 1NN
ABCC9 -> CARDIOMYOPATHY, DILATED, 1O
PLN, CEP85L -> CARDIOMYOPATHY, DILATED, 1P
ACTC1 -> CARDIOMYOPATHY, DILATED, 1R
FKTN -> CARDIOMYOPATHY, DILATED, 1X
TNNI3 -> CARDIOMYOPATHY, DILATED, 2A (disorder)
GATAD1 -> CARDIOMYOPATHY, DILATED, 2B
PPCS -> CARDIOMYOPATHY, DILATED, 2C
DSP -> CARDIOMYOPATHY, DILATED, WITH WOOLLY HAIR, KERATODERMA, AND TOOTH AGENESIS
ALPK3 -> CARDIOMYOPATHY, FAMILIAL HYPERTROPHIC 27
MYL2 -> CARDIOMYOPATHY, FAMILIAL HYPERTROPHIC, 10
CSRP3 -> CARDIOMYOPATHY, FAMILIAL HYPERTROPHIC, 12
VCL -> CARDIOMYOPATHY, FAMILIAL HYPERTROPHIC, 15
MYOZ2 -> CARDIOMYOPATHY, FAMILIAL HYPERTROPHIC, 16
JPH2 -> CARDIOMYOPATHY, FAMILIAL HYPERTROPHIC, 17
PLN, CEP85L -> CARDIOMYOPATHY, FAMILIAL HYPERTROPHIC, 18
NEXN -> CARDIOMYOPATHY, FAMILIAL HYPERTROPHIC, 20
MYPN -> CARDIOMYOPATHY, FAMILIAL HYPERTROPHIC, 22
LDB3 -> CARDIOMYOPATHY, FAMILIAL HYPERTROPHIC, 24
